Organism: Homo sapiens
Source: Probes & Drugs

Targets (4):
- CHRM4 (cholinergic receptor muscarinic 4): biochemical pActivity 7.14
- CHRM1 (cholinergic receptor muscarinic 1): biochemical pActivity 7.38
- CHRM3 (cholinergic receptor muscarinic 3): biochemical pActivity 7.23
- CHRM2 (cholinergic receptor muscarinic 2): biochemical pActivity 6.78

Compound: HOMATROPINE HYDROBROMIDE
